sensory perception of sound
Sus scrofa, Gene Ontology annotations

The series of events required for an organism to receive an auditory stimulus, convert it to a molecular signal, and recognize and characterize the signal. Sonic stimuli are detected in the form of vibrations and are processed to form a sound.

Identifier: GO:0007605
Synonyms: hearing; perception of sound
Parent terms: is a sensory perception of mechanical stimulus
Child terms with annotated genes: detection of mechanical stimulus involved in sensory perception of sound (8)
Aspect: biological process
Evidence codes: IBA biological aspect of ancestor; IEA electronic annotation; ISS sequence or structural similarity

Genes annotated directly (3):
- LRP2 (LDL receptor related protein 2): involved in, IEA; ISS
- SOD1 (superoxide dismutase 1): involved in, ISS
- MYH1 (myosin, heavy chain 1, skeletal muscle, adult): involved in, IEA; ISS

Genes annotated directly: involved in, IEA; IBA (4):
MYO7A, GRXCR2, OTOS, USH1G

Genes annotated directly: involved in, IBA; IEA (9):
ADGRV1 CEACAM16 CLRN1 ESPNL HOMER2 MYO1A MYO3B SLC26A5 WHRN

Genes annotated directly: involved in, IEA (31):
ATP2B2, ATP6V0A4, BSND, CDC14A, CEMIP, CLRN2, CLRN3, COL11A1, COL1A1, DCDC2, EPS8L2, HOXA1, KCNQ1, LOC100515559, MIR324, MIR342, MIR455, NIPBL, NPR2, P2RX2, PCDH15, ROR1, SLC52A3, SNAI2, STX4,
TECTA, TMEM63B, TMPRSS3, TSPEAR, USH1C, WFS1

Genes annotated directly: involved in, IBA (13):
- ANKRD24 (ankyrin repeat domain 24)
- LRIG1 (leucine rich repeats and immunoglobulin like domains 1)
- LRIG2 (leucine rich repeats and immunoglobulin like domains 2)
- USP53 (ubiquitin specific peptidase 53)
- COCH (cochlin)
- LHFPL4 (LHFPL tetraspan subfamily member 4)
- LRIG3 (leucine rich repeats and immunoglobulin like domains 3)
- LOC106505595 (transmembrane inner ear expressed protein)
- LHFPL5 (LHFPL tetraspan subfamily member 5)
- PJVK (pejvakin)
- OTOF (otoferlin)
- LHFPL3 (LHFPL tetraspan subfamily member 3)
- CABP4 (calcium binding protein 4)

Further genes annotated to more specific terms (5):
- CHRNA10 (cholinergic receptor nicotinic alpha 10 subunit)
- KIT (KIT proto-oncogene, receptor tyrosine kinase)
- PTPRQ (protein tyrosine phosphatase receptor type Q)
- TMC1 (transmembrane channel like 1)
- TMC2 (transmembrane channel like 2)
